microRNA set: GO0007186 g protein coupled receptor signaling pathway
Species: Homo sapiens
Database: miEAA, miRWalk GO mature

microRNAs (115):
hsa-let-7a-5p hsa-let-7b-5p hsa-let-7c-5p hsa-let-7d hsa-let-7e-5p hsa-let-7i-5p hsa-miR-1-3p hsa-miR-100-5p hsa-miR-101-3p hsa-miR-103a-3p hsa-miR-106b-5p hsa-miR-107 hsa-miR-10a-5p hsa-miR-10b-5p hsa-miR-1225-3p hsa-miR-1226-3p hsa-miR-124-3p hsa-miR-125b-5p hsa-miR-126-3p hsa-miR-126-5p hsa-miR-1260b hsa-miR-128-3p hsa-miR-1301-3p hsa-miR-1303 hsa-miR-130b-3p
hsa-miR-132-3p hsa-miR-135a-5p hsa-miR-135b-5p hsa-miR-142-3p hsa-miR-143-3p hsa-miR-146a-5p hsa-miR-148a-3p hsa-miR-148b-3p hsa-miR-149-3p hsa-miR-149-5p hsa-miR-150-5p hsa-miR-155-5p hsa-miR-16-5p hsa-miR-17-3p hsa-miR-17-5p hsa-miR-181a-5p hsa-miR-183-5p hsa-miR-185-5p hsa-miR-186-5p hsa-miR-18a-3p hsa-miR-192-5p hsa-miR-193b-3p hsa-miR-195-5p hsa-miR-196a-5p hsa-miR-197-3p
hsa-miR-199a-5p hsa-miR-19a-3p hsa-miR-19b-3p hsa-miR-200c-3p hsa-miR-203a-3p hsa-miR-204-5p hsa-miR-20a-5p hsa-miR-21-5p hsa-miR-215-5p hsa-miR-221-3p hsa-miR-222-3p hsa-miR-224-5p hsa-miR-23a-3p hsa-miR-23b-3p hsa-miR-24-3p hsa-miR-26a-5p hsa-miR-26b-5p hsa-miR-27a-3p hsa-miR-27b-3p hsa-miR-296-3p hsa-miR-302a-3p hsa-miR-302b-3p hsa-miR-302c-3p hsa-miR-302d-3p hsa-miR-30a-5p
hsa-miR-30b-5p hsa-miR-30c-5p hsa-miR-30d-5p hsa-miR-30e-5p hsa-mir-31 hsa-miR-31-5p hsa-miR-320a-3p hsa-miR-320b hsa-miR-324-5p hsa-miR-328-3p hsa-miR-331-3p hsa-miR-335-5p hsa-miR-33a-5p hsa-miR-33b-5p hsa-miR-346 hsa-miR-34a-5p hsa-miR-373-3p hsa-miR-375-3p hsa-miR-423-5p hsa-miR-425-5p hsa-miR-451a hsa-miR-455-3p hsa-miR-484 hsa-miR-548b-3p hsa-miR-615-3p
hsa-miR-7-5p hsa-miR-744-3p hsa-miR-744-5p hsa-miR-758-3p hsa-miR-802 hsa-miR-877-3p hsa-miR-9-5p hsa-miR-92a-3p hsa-miR-92b-3p hsa-miR-93-3p hsa-miR-93-5p hsa-miR-935 hsa-miR-96-5p hsa-miR-98-5p hsa-miR-99a-5p
